# Microglial cell, Nucleus accumbens

Organism: Mus musculus
Source: CellMarker 2.0
Tissue: Nucleus accumbens
Condition: normal

Marker genes (1):
- C1qa (complement component 1, q subcomponent, alpha polypeptide): experiment (PMID 34663959)

Cell Ontology: CL:0000129
Papers: Decoding molecular and cellular heterogeneity of mouse nucleus accumbens. Nature neuroscience 2021 (PMID 34663959)
